Organism: Homo sapiens
Source: Harmonizome dataset DGIdb Drug Targets 2026
Set type: drug
Association: protein-drug associations by data aggregation and curation
Measurement: association by data aggregation

Genes (18):
ADRA1B, HTR6, ADRA1D, HTR2C, HTR1F, ADRA1A, HTR1E, HTR2A, DRD2, DRD4, HTR1D, HTR1B, DRD3, HTR1A, HRH1, KCNH2, CYP2D6, AR

Set: SERTINDOLE
Link: https://dgidb.org/results?searchType=drug&searchTerms=SERTINDOLE
